# phosphatase inhibitor activity

Organism: Homo sapiens
Source: miEAA, miRPathDB GO Molecular function mature

microRNAs (6):
hsa-miR-5191 hsa-miR-3144-5p hsa-miR-6891-5p hsa-miR-3173-3p hsa-miR-6742-5p hsa-miR-5011-5p
